optic vein
Danio rerio, ZFIN single-gene phenotypes, by affected structure or process

Vein that connects to the hyaloid vein that drains the eye.  External to eye.

Identifier: ZFA:0005032
Synonyms: OV
Parent terms: is a vein
Aspect: zebrafish anatomy

Genes whose perturbation gives this phenotype (1):
- birc5a (baculoviral IAP repeat containing 5a): (morphology) y1Tg + MO1-birc5a + MO2-birc5a ZDB-PUB-070523-24
